Transcription factor: GLIS2 (GLIS family zinc finger 2)
Species: Homo sapiens
Database: ChEA3 tissue library, adipose
Content: genes co-expressed with the factor in samples of this tissue

Co-expressed genes (300):
PIP5K1C PDLIM7 ADAMTS7 SLC39A13 MTSS2 ARHGAP23 SLC9A1 PLXNB2 CHPF BMP1 COMT LRP10 FZD2 ENTREP3 SYDE1 FNDC10 C11orf24 GRIN2D EFEMP2 COL1A1 MARVELD1 ATG9A CDC42EP1 PLXNA3 UBALD1
TGFB1I1 SCAMP4 NRSN2 NSMF NCDN BAG3 MLLT1 KLC2 CLPTM1 TICAM1 GPR137 CCN2 SLC22A17 FBLIM1 SLC6A9 OXTR TCF3 TMEM184B BGN MYPOP MMP23B TEAD3 DVL3 PRAF2 PROSER2
SCARF2 ACTN1 SRM CNN2 BCAR1 ZYX TP53I11 MUC1 ERBB2 EPHB3 RTL8C SLC4A2 AGPAT1 PDLIM2 MRTFA AC234582.1 ZNF628 RP13-608F4.5 NECTIN2 DAPK3 TPM2 SMPD1 GPC1 NLGN2 ACTA2
TMEM240 ITGBL1 RAVER1 EVI5L CCDC102A SDF4 MEN1 PIK3R2 TAF6 MARK4 ARHGDIA CHID1 ROGDI SH3GL1 ITGA11 MRC2 DLGAP4 PLCD3 AKT1S1 P3H3 TTYH3 LOXL1 SPEG MAGED1 MGAT4B
FAM234A ATP13A2 WIZ ZNF579 TAFA5 SLC1A5 SSR4P1 PRR15 CREB3L1 RUSC2 CERCAM NACC2 ARHGAP39 ARL4D PRKCSH POFUT2 PTMS SERPINH1 GPAA1 GLI2 SREBF2 RUSC1 PPP6R1 SIX5 CTSA
APLP1 CTXN1 TRIM62 TNFRSF1A CHAC1 EXTL1 PPDPF INPPL1 SCAF1 MAPK7 DDA1 ZNF865 SMG9 FHL2 MICALL2 ATP13A1 TMEM115 SLC20A2 A4GALT CALD1 CHST14 KLHL17 ADM2 PPME1 B3GNT9
ADAMTS13 FOXC2 MGRN1 YIPF3 P3H4 CHPF2 GNB3 COL1A2 ZNF598 SCYL1 CUEDC1 MFGE8 NXPH4 SEPTIN5 B3GALT2 CCDC8 TM9SF4 COL11A1 PLOD3 AP3D1 ABHD4 DENND2B C8orf58 SPATA2 COL5A1
DBN1 NKIRAS2 P3H1 COL8A1 ATF5 CTB-50L17.10 TMEM256-PLSCR3 HSPB1 ABCC1 PPP5C RELA BRSK1 RARA LLGL1 TBC1D2 AJUBA FKRP TFG RAI1 CSNK1G2 PCOLCE COL8A2 TMEM198 ACTN4 PLOD1
SLC35A2 DLG4 GRIN3B ZNF319 ARF1 AMH ANKRD52 HM13 IDUA UNC5B MAP6 SERINC2 SIX2 TECPR2 TRPV4 TAGLN CDC42EP5 CHERP DAG1 CLIP3 SLC4A11 ARSA C1orf198 SOX12 NPAS2
PODNL1 PNMA2 MEGF8 GARS1 TM9SF1 CPLANE2 SAMD4B MAMSTR RAB11FIP3 EDIL3 ZNF213 MEIS3 SLC67A1 GALNT2 PIGQ ATXN2L BAX WDR24 AJM1 SMO ARMC12 NR2F2 MBOAT7 CARM1 RTL8B
ZSWIM4 MPZL1 RAB11FIP5 CLSTN1 FHL3 NID2 EVA1B PYCR1 EEIG1 TGFB1 TCEAL3 MAN2B2 ANTXR1 MATN3 DKK3 LMF2 NAT14 C11orf68 MOSPD3 PCDHGC3 SHISA4 RABAC1 YIPF2 NDOR1 LTBP3
CCNK GPSM1 MFAP2 SIRT6 BAMBI MN1 SORCS2 GNA11 SLC45A1 FIBIN ZBTB45 ERCC2 RHOD MAN1B1 MNMIP1 ZNF668 PSD2 CLCN7 MARS1 PAK4 ARFGAP1 TMEM250 SZRD1 RNF187 LRRC24
